Organism: Homo sapiens
Source: Harmonizome dataset GeneRIF Biological Term Annotations
Set type: biological term
Association: gene-biological term associations from literature-supported statements describing functions of genes
Measurement: association by literature curation

Genes (15):
- ANXA1 (annexin A1)
- APOE (apolipoprotein E)
- CCL2 (C-C motif chemokine ligand 2)
- CYP19A1 (cytochrome P450 family 19 subfamily A member 1)
- ENO1 (enolase 1)
- IL18 (interleukin 18)
- INF2 (inverted formin 2)
- ITGA8 (integrin subunit alpha 8)
- KIRREL2 (kirre like nephrin family adhesion molecule 2)
- MIR214 (microRNA 214)
- NPHS2 (NPHS2 stomatin family member, podocin)
- PLEKHH2 (pleckstrin homology, MyTH4 and FERM domain containing H2)
- SPP1 (secreted phosphoprotein 1)
- TLR9 (toll like receptor 9)
- VEGFA (vascular endothelial growth factor A)

Gene list: glomerulus
